GO term: intramolecular phosphotransferase activity
Species: Macaca mulatta
Database: Gene Ontology annotations
Description: Catalysis of the transfer of a phosphate group from one position to another within a single molecule.
Identifier: GO:0016868
Synonyms: intramolecular transferase activity, phosphotransferases; phosphomutase activity; phosphotransferase activity, with regeneration of donors, apparently catalyzing intramolecular transfers
Parent terms: is a intramolecular transferase activity
Child terms with annotated genes: bisphosphoglycerate mutase activity (5); phosphoacetylglucosamine mutase activity (1); phosphoglucomutase activity (4); phosphomannomutase activity (2); phosphoglycerate mutase activity (5); phosphopentomutase activity (1)
Aspect: molecular function
Evidence codes: IEA electronic annotation

Genes annotated directly: enables, IEA (10):
LOC714548, PGAM1, PGM2L1, LOC696959, PGM2, PGM5, PGAM2, BPGM, PGM1, PGM3

Further genes annotated to more specific terms (2):
PMM1 PMM2
